TG(18:3(9Z,12Z,15Z)/20:1(11Z)/o-18:0)
Homo sapiens, Harmonizome dataset HMDB Metabolites of Enzymes

Link: http://www.hmdb.ca/metabolites/HMDB55231
Set type: metabolite
Association: protein-metabolite associations by manual literature curation
Measurement: association by literature curation

Genes (34):
- APOA1 (apolipoprotein A1)
- APOA4 (apolipoprotein A4)
- APOA5 (apolipoprotein A5)
- APOB (apolipoprotein B)
- APOC3 (apolipoprotein C3)
- APOE (apolipoprotein E)
- CD36 (CD36 molecule (CD36 blood group))
- CEL (carboxyl ester lipase)
- CES1 (carboxylesterase 1)
- CETP (cholesteryl ester transfer protein)
- CPT1A (carnitine palmitoyltransferase 1A)
- CPT1B (carnitine palmitoyltransferase 1B)
- CPT2 (carnitine palmitoyltransferase 2)
- DGAT1 (diacylglycerol O-acyltransferase 1)
- DGAT2 (diacylglycerol O-acyltransferase 2)
- LIPA (lipase A, lysosomal acid type)
- LIPC (lipase C, hepatic type)
- LIPE (lipase E, hormone sensitive type)
- LIPF (lipase F, gastric type)
- LIPG (lipase G, endothelial type)
- LPL (lipoprotein lipase)
- MGLL (monoglyceride lipase)
- MOGAT1 (monoacylglycerol O-acyltransferase 1)
- MOGAT2 (monoacylglycerol O-acyltransferase 2)
- MOGAT3 (monoacylglycerol O-acyltransferase 3)
- MTTP (microsomal triglyceride transfer protein)
- P4HB (prolyl 4-hydroxylase subunit beta)
- PLB1 (phospholipase B1)
- PNLIP (pancreatic lipase)
- PNLIPRP1 (pancreatic lipase related protein 1)
- PNLIPRP2 (pancreatic lipase related protein 2 (gene/pseudogene))
- PNPLA3 (patatin like domain 3, 1-acylglycerol-3-phosphate O-acyltransferase)
- PNPLA4 (patatin like domain 4, phospholipase and triacylglycerol lipase)
- SLC27A1 (solute carrier family 27 member 1)
